microRNA set: diphosphoinositol polyphosphate metabolic process (GO:0071543)
Species: Homo sapiens
Database: miEAA, GO Annotations indirect mature

microRNAs (202):
hsa-miR-302a-3p, hsa-miR-215-5p, hsa-miR-31-5p, hsa-miR-6805-3p, hsa-let-7a-5p, hsa-miR-3176, hsa-miR-371a-5p, hsa-miR-6890-5p, hsa-miR-593-3p, hsa-miR-3155a, hsa-miR-6801-5p, hsa-miR-20b-5p, hsa-miR-4708-5p, hsa-miR-6794-3p, hsa-miR-1180-5p, hsa-miR-449a, hsa-miR-7106-3p, hsa-miR-449b-5p, hsa-miR-7114-3p, hsa-miR-4312, hsa-miR-4524a-3p, hsa-miR-1253, hsa-miR-1912-3p, hsa-miR-361-3p, hsa-miR-484,
hsa-miR-203b-3p, hsa-miR-526b-5p, hsa-miR-5693, hsa-miR-8085, hsa-miR-526b-3p, hsa-miR-6505-3p, hsa-miR-6855-5p, hsa-miR-1233-5p, hsa-miR-373-3p, hsa-miR-5006-3p, hsa-miR-372-5p, hsa-miR-6878-3p, hsa-miR-4699-5p, hsa-miR-153-5p, hsa-miR-106a-5p, hsa-miR-616-5p, hsa-miR-4659a-3p, hsa-miR-520a-3p, hsa-miR-6501-5p, hsa-miR-7157-5p, hsa-miR-4714-5p, hsa-miR-633, hsa-miR-512-3p, hsa-miR-3922-3p, hsa-miR-4753-3p,
hsa-miR-6513-3p, hsa-miR-3155b, hsa-miR-4430, hsa-miR-6731-5p, hsa-miR-10a-5p, hsa-miR-93-5p, hsa-miR-136-5p, hsa-miR-100-3p, hsa-miR-204-5p, hsa-miR-6769a-5p, hsa-miR-500b-3p, hsa-miR-7703, hsa-miR-5007-3p, hsa-miR-548c-3p, hsa-miR-6832-3p, hsa-miR-6873-5p, hsa-miR-302d-3p, hsa-miR-6735-5p, hsa-miR-372-3p, hsa-miR-6828-3p, hsa-miR-192-5p, hsa-miR-6832-5p, hsa-miR-4534, hsa-miR-329-3p, hsa-miR-4423-5p,
hsa-miR-6835-3p, hsa-miR-520b-3p, hsa-miR-6879-5p, hsa-miR-92a-2-5p, hsa-miR-6895-3p, hsa-let-7f-5p, hsa-miR-186-3p, hsa-miR-4755-5p, hsa-miR-6734-3p, hsa-miR-150-5p, hsa-miR-197-3p, hsa-miR-3170, hsa-miR-6747-3p, hsa-miR-6088, hsa-miR-4639-3p, hsa-miR-6732-3p, hsa-miR-6875-3p, hsa-miR-3622b-5p, hsa-miR-6809-3p, hsa-miR-4282, hsa-miR-6871-5p, hsa-miR-4421, hsa-miR-371b-5p, hsa-miR-1295b-5p, hsa-miR-6818-3p,
hsa-miR-4436b-3p, hsa-miR-520c-3p, hsa-miR-550a-3p, hsa-miR-6833-3p, hsa-miR-129-5p, hsa-miR-339-5p, hsa-miR-557, hsa-miR-514a-5p, hsa-miR-221-5p, hsa-miR-3135b, hsa-miR-1279, hsa-miR-8082, hsa-miR-4456, hsa-miR-6758-3p, hsa-miR-3664-5p, hsa-miR-6878-5p, hsa-miR-3185, hsa-miR-3941, hsa-miR-7705, hsa-miR-520h, hsa-miR-493-5p, hsa-miR-520g-3p, hsa-miR-6788-5p, hsa-miR-623, hsa-miR-143-3p,
hsa-miR-4757-5p, hsa-miR-302c-3p, hsa-miR-373-5p, hsa-miR-17-5p, hsa-miR-122-5p, hsa-miR-6728-3p, hsa-miR-8485, hsa-miR-6744-3p, hsa-miR-1267, hsa-miR-4659b-3p, hsa-miR-5587-5p, hsa-miR-367-5p, hsa-miR-106b-5p, hsa-miR-4768-5p, hsa-miR-504-3p, hsa-miR-550b-3p, hsa-miR-767-3p, hsa-miR-4422, hsa-miR-302b-3p, hsa-miR-8055, hsa-miR-603, hsa-miR-30c-5p, hsa-miR-4684-5p, hsa-miR-4797-5p, hsa-miR-338-5p,
hsa-miR-1179, hsa-miR-6769b-5p, hsa-miR-6514-5p, hsa-miR-519d-3p, hsa-miR-5699-3p, hsa-miR-548e-5p, hsa-miR-7843-5p, hsa-miR-4653-3p, hsa-miR-6778-5p, hsa-miR-16-5p, hsa-miR-34a-5p, hsa-miR-302e, hsa-miR-6778-3p, hsa-miR-6499-3p, hsa-miR-10b-5p, hsa-miR-4632-5p, hsa-miR-4786-5p, hsa-miR-507, hsa-miR-4310, hsa-miR-9-3p, hsa-miR-3652, hsa-miR-520e-3p, hsa-miR-8073, hsa-miR-4325, hsa-miR-3938,
hsa-miR-4291, hsa-miR-211-5p, hsa-miR-5698, hsa-miR-7973, hsa-miR-654-5p, hsa-miR-8060, hsa-miR-744-3p, hsa-miR-20a-5p, hsa-miR-5190, hsa-miR-9500, hsa-miR-212-5p, hsa-miR-3616-3p, hsa-miR-4770, hsa-miR-617, hsa-miR-520d-3p, hsa-miR-143-5p, hsa-miR-30c-2-3p, hsa-miR-200c-5p, hsa-miR-1224-3p, hsa-miR-34c-5p, hsa-miR-7158-3p, hsa-miR-766-3p, hsa-miR-302a-5p, hsa-miR-5089-5p, hsa-miR-30c-1-3p,
hsa-miR-362-3p, hsa-miR-541-3p
